Set: H3K4me1_Muscle Satellite Cultured Cells
Species: Homo sapiens
Database: Harmonizome dataset Roadmap Epigenomics Histone Modification Site Profiles
Set type: histone modification site profile
Association: gene-histone modification site profile associations by modification of histone near gene in cell or tissue
Measurement: histone DNA-binding by ChIP-seq

Genes (2169):
AACS, AASDH, ABAT, ABCA13, ABCA17P, ABCA5, ABCA6, ABCA9, ABCB1, ABCC10, ABCD2, ABCG1, ABCG2, ABCG4, ABHD1, ABHD11, ABHD14A, ABHD14A-ACY1, ABHD14B, ABHD3, ABHD5, ABI3, ABL2, ABLIM2, ABT1,
ABTB1, ACAD10, ACAD8, ACADL, ACADM, ACADVL, ACBD5, ACCS, ACHE, ACKR3, ACMSD, ACO2, ACOT11, ACOT8, ACOX2, ACP3, ACP6, ACSF2, ACSS1, ACTR6, ACVR1C, ACVRL1, ACYP1, ADA, ADAM22,
ADAM32, ADAMTS20, ADAMTS3, ADAMTS9-AS2, ADAMTSL5, ADAT2, ADCY8, ADGB, ADGRA2, ADGRB3, ADGRV1, ADISSP, ADORA1, ADPRH, ADRA2A, AFAP1L1, AFG1L, AFMID, AGBL2, AGBL5, AGK, AGMAT, AGT, AIF1L, AIFM1,
AIG1, AIMP1, AK7, AKAP1, AKAP10, AKAP12, AKAP5, AKR1B15, AKR1C1, AKR1C3, AKR1E2, AKR7A3, ALAS1, ALDH1A2, ALDH1L1, ALDH3A2, ALDH5A1, ALDOA, ALDOC, ALG10, ALG12, ALG14, ALG3, ALG5, ALG6,
ALG8, ALK, ALKBH1, ALKBH3, ALKBH4, ALKBH6, ALOX12, ALPK1, ALS2CL, ALX1, AMBRA1, AMDHD1, AMIGO1, AMIGO3, AMN, AMN1, AMPD1, AMZ2, AMZ2P1, ANAPC1, ANAPC15, ANAPC4, ANAPC7, ANGPTL5, ANK3,
ANKDD1A, ANKRA2, ANKRD18A, ANKRD18DP, ANKRD26, ANKRD31, ANKRD34B, ANKRD36BP2, ANKRD44, ANKRD53, ANKRD6, ANKRD63, ANKS1B, ANKZF1, ANO3, ANO5, ANP32E, ANTKMT, ANXA11, ANXA4, ANXA9, AOPEP, AOX1, AP1M1, AP1S1,
AP2B1, AP3B2, AP5S1, APBA3, APBB3, APEH, APH1A, APH1B, APOBEC3B, APOBEC3H, APOD, APOE, APOL6, APOM, APRT, APTX, AQP11, AQP5, AQP9, ARAP1, ARB2A, ARFGEF3, ARFIP2, ARG2, ARHGAP26,
ARHGAP40, ARHGDIB, ARHGEF3, ARHGEF37, ARHGEF6, ARHGEF7, ARID5B, ARIH2, ARL14, ARL15, ARMC3, ARMC7, ARMCX3, ARMH1, ARMH4, ARPIN, ARPIN-AP3S2, ARRDC4, ARSA, ARSL, ART5, ARTN, ASAH2B, ASB13, ASB16,
ASB16-AS1, ASB8, ASCL1, ASH2L, ASL, ASPHD1, ASRGL1, ASTN2, ASXL3, ATF6B, ATG101, ATG13, ATG16L2, ATG4C, ATG9A, ATOX1, ATP11A, ATP11C, ATP1A1-AS1, ATP1B2, ATP2B4, ATP5MC1, ATP5MC2, ATP5MF, ATP5MF-PTCD1,
ATP6AP1, ATP6V0A1, ATP6V0D1, ATP8B2, ATP8B3, ATPAF1, ATPSCKMT, ATRN, AVPI1, AVPR1B, AVPR2, AXDND1, B3GALNT1, B3GALNT2, B3GALT5-AS1, B3GAT3, B3GNT5, B3GNT8, B4GALNT1, B4GALT7, B9D2, BACH1, BARX1, BATF2, BATF3,
BBS1, BBS4, BBS5, BCAM, BCAS2, BCAS3, BCAS4, BCAT2, BCCIP, BCKDHA, BCL2A1, BCL7B, BCO2, BCS1L, BDKRB2, BHMT2, BICDL3P, BICRAL, BIK, BLM, BLVRA, BLVRB, BMP2, BMP3, BOC,
BOK, BOLA3, BOLA3-DT, BORCS5, BPHL, BRAP, BRCA1, BRD1, BRD3OS, BRD8, BRD9, BRF2, BRINP2, BRME1, BSCL2, BSDC1, BSG, BSN, BSN-DT, BST1, BTBD19, BTBD3, BTBD8, BTD, BTN2A1,
BTN3A2, BUD13, C10orf71, C10orf95, C11orf52, C11orf65, C11orf86, C12orf57, C12orf75, C15orf40, C17orf67, C17orf75, C18orf54, C19orf44, C19orf73, C1orf198, C1orf53, C1orf74, C1QL4, C1QTNF2, C1QTNF6, C1RL, C1S, C20orf141, C20orf96,
C22orf15, C22orf23, C2CD3, C2orf42, C2orf69, C2orf76, C3AR1, C3orf70, C3orf80, C4BPB, C4orf33, C4orf36, C5AR1, C5orf24, C5orf52, C6orf118, C7orf57, C8orf33, C8orf48, C9orf72, CA11, CA13, CA5B, CA7, CA8,
CAB39, CABYR, CACNA1C, CACNA2D3, CACNB2, CACTIN-AS1, CADM1, CADPS2, CALCR, CALHM4, CALM2, CAMK2D, CAMK2N2, CAMTA2, CAPG, CAPN1, CAPN7, CAPS2, CAPZA2, CARMIL1, CARMIL3, CASTOR1, CATSPERE, CBFB, CBX2,
CBX7, CBY1, CC2D1A, CC2D2A, CC2D2B, CCAR2, CCDC102A, CCDC121, CCDC122, CCDC124, CCDC13, CCDC134, CCDC136, CCDC137, CCDC138, CCDC141, CCDC149, CCDC15, CCDC163, CCDC167, CCDC169, CCDC169-SOHLH2, CCDC170, CCDC171, CCDC174,
CCDC181, CCDC184, CCDC186, CCDC24, CCDC25, CCDC28B, CCDC34, CCDC38, CCDC39, CCDC43, CCDC50, CCDC61, CCDC62, CCDC83, CCDC87, CCDC88C, CCDC9B, CCN3, CCNA1, CCNB2, CCNE2, CCNJ, CCNL1, CCPG1, CCRL2,
CCS, CCSER1, CCT5, CD200, CD248, CD320, CD40, CD44, CD8A, CDA, CDADC1, CDAN1, CDC16, CDC42EP4, CDC42EP5, CDC7, CDCA5, CDCA8, CDCP2, CDH18, CDHR4, CDIN1, CDK16, CDK2, CDK20,
CDK5RAP1, CDKAL1, CDKL2, CDKL4, CDO1, CDR2L, CEBPA, CELF6, CELSR2, CELSR3, CEMIP, CENPA, CENPH, CENPI, CENPK, CENPM, CENPO, CENPV, CEP126, CEP131, CEP135, CEP162, CEP41, CEP43, CEP70,
CEP83, CERKL, CETP, CFAP119, CFAP144, CFAP161, CFAP206, CFAP20DC, CFAP210, CFAP221, CFAP263, CFAP276, CFAP298, CFAP299, CFAP300, CFAP36, CFAP410, CFAP43, CFAP52, CFAP53, CFAP61, CFAP68, CFAP69, CFAP70, CFAP92,
CFDP1, CFLAR-AS1, CGN, CGNL1, CH25H, CHAC1, CHCHD10, CHCHD5, CHCHD6, CHD1, CHD1L, CHD5, CHEK1, CHEK2, CHERP, CHGB, CHKB, CHKB-CPT1B, CHLSN, CHMP1A, CHMP2A, CHMP3, CHMP4A, CHRAC1, CHRDL2,
CHRNA9, CHST1, CHST14, CHST15, CHST4, CHST6, CHTOP, CHUK, CIAO2A, CIAO2B, CIAO3, CIB2, CIDEB, CIDECP1, CIITA, CILP, CIMIP2C, CIMIP6, CIT, CITED1, CKAP5, CKLF, CKLF-CMTM1, CKMT2, CLCN6,
CLDN1, CLDN12, CLDN23, CLDN7, CLEC11A, CLEC14A, CLEC2B, CLEC3B, CLGN, CLIC3, CLLU1, CLMB, CLN3, CLNS1A, CLPTM1, CLSTN1, CLSTN3, CLUHP3, CLYBL, CMAHP, CMKLR2, CMPK2, CMSS1, CMTM3, CMTM4,
CNDP2, CNIH3, CNPPD1, CNPY1, CNPY2, CNPY4, CNRIP1, CNTN5, CNTROB, COA5, COBLL1, COCH, COL13A1, COL14A1, COL15A1, COL16A1, COL19A1, COL23A1, COL25A1, COL4A3, COL4A4, COL6A4P1, COL8A2, COLCA1, COMMD1,
COMMD4, COMMD6, COPE, COPG1, COPG2, COQ8A, CORO1A, CORO2A, COX14, COX15, COX5A, COX5B, COX6C, COX7A1, COXFA4L2, COXFA4L3, CPA1, CPA4, CPA6, CPM, CPNE2, CPNE5, CPNE8, CPNE9, CPSF6,
CPT1B, CPT1C, CPVL, CPXM1, CR1L, CR2, CRABP2, CRAT, CRBN, CREB3L4, CREBZF, CREG1, CRELD1, CRELD2, CRIP3, CROCC, CRYAB, CRYBA2, CRYGS, CRYL1, CSE1L, CSF1R, CSKMT, CSMD3, CSNK1E,
CSPG4, CSRNP3, CSRP2, CSTPP1, CTH, CTIF, CTNNAL1, CTNND1, CTSC, CTSF, CTTNBP2, CTU1, CUL9, CUTA, CUTC, CWF19L1, CX3CL1, CXADR, CXCR4, CXXC1P1, CYB561, CYB5D1, CYB5D2, CYB5R2, CYBA,
CYGB, CYP1B1, CYP26B1, CYP27A1, CYP2J2, CYP2S1, CYP2U1, CYP39A1, CYP46A1, CYRIB, CYSTM1, CYTH2, CZIB, DAAM2, DACT3, DAPK2, DAW1, DAZAP2, DBF4, DBF4B, DBI, DBNL, DBT, DBX2, DCAF15,
DCAF17, DCAF6, DCDC1, DCHS2, DCLK1, DCP2, DCPS, DCSTAMP, DCTN3, DCTPP1, DCUN1D5, DDIT4L, DDN, DDO, DDR2, DDX1, DDX11, DDX12P, DDX23, DDX39B, DDX49, DDX54, DDX60, DECR1, DEFB1,
DELE1, DEMA1, DEPP1, DERA, DERL3, DGAT1, DGAT2, DGKG, DGKZ, DHDH, DHH, DHRS1, DHRS11, DHRS12, DHRS3, DHRS4, DHRS7B, DHX40, DHX57, DIRAS3, DIS3L, DIS3L2, DISP1, DISP2, DKK2,
DLAT, DLL3, DLX1, DLX3, DLX4, DLX6, DMAC2, DMAC2L, DMAP1, DMC1, DMGDH, DMKN, DMXL1, DNA2, DNAAF11, DNAAF19, DNAAF3, DNAAF4-CCPG1, DNAH11, DNAH14, DNAH6, DNAH8, DNAI7, DNAJB9, DNAJC1,
DNAJC10, DNAJC12, DNAJC17, DNAJC19, DNAJC22, DNAJC24, DNAJC27, DNAJC27-AS1, DNAJC28, DNALI1, DNASE1L1, DNASE1L2, DNER, DNM1, DNM3, DNMT1, DNPH1, DOCK9, DOK4, DOK6, DOK7, DOLK, DOLPP1, DPCD, DPH1,
DPH2, DPH5, DPH6, DPH7, DPY19L1, DPY19L2P2, DPY19L2P4, DPYSL2, DPYSL4, DRAM1, DRC1, DRC2, DRG1, DRP2, DSCC1, DSN1, DST, DTD2, DTNA, DTWD2, DTX3, DTX3L, DUSP13B, DUSP15, DUSP18,
DVL2, DVL3, DYNC2LI1, DYNLL1, DYNLRB1, DYNLRB2, DYNLT3, DYRK1B, DZANK1, E2F5, EBF2, EBI3, ECE2, ECI1, EDC3, EDEM2, EDNRA, EEF1A2, EEF1AKMT1, EEF1AKMT3, EEF1DP3, EEF1G, EFCAB12, EFCAB13, EFCAB6,
EFCAB7, EFNA1, EFNA4, EFNB3, EFTUD2, EGF, EGLN3, EGOT, EHD4, EHHADH, EIF2B1, EIF2S1, EIF3K, EIF4E1B, ELAPOR1, ELAPOR2, ELAVL2, ELK4, ELL3, ELOF1, ELOVL7, ELP2, ELP3, EME1, EME2,
EMILIN2, EML2, EML3, EML5, EMP3, EMX1, EN2, ENDOG, ENDOV, ENGASE, ENHO, ENO4, ENPEP, ENPP1, ENPP2, ENPP4, ENPP5, EP400P1, EPB41, EPB41L4A, EPHA3, EPHA5, EPHB3, EPHB6, EPHX2,
EPHX4, EPOP, EPOR, ERAL1, ERBB2, ERBB3, ERCC1, ERCC6L2-AS1, ERCC8, EREG, ERG, ERG28, ERGIC3, ERICH6, ERMAP, ERMARD, ERP29, ERP44, ERVMER34-1, ESR2, ESRP1, ESYT3, ETFA, ETNPPL, ETS2,
ETV1, EVA1B, EVC2, EVL, EXD1, EXD2, EXO5, EXOC3, EXOC3-AS1, EXOC6, EXOC6B, EXOSC1, EXOSC2, EXOSC3, EXPH5, F10, F11R, F13A1, F2RL3, F3, FA2H, FAAH, FABP3, FABP4, FAH,
FAHD2A, FAIM, FAIM2, FAM111B, FAM117A, FAM124A, FAM135A, FAM13B, FAM149A, FAM151B, FAM156A, FAM161A, FAM162A, FAM167A, FAM174B, FAM177B, FAM184B, FAM186A, FAM201A, FAM216A, FAM221A, FAM221B, FAM3A, FAM43B, FAM47E-STBD1,
FAM53A, FAM53C, FAM78B, FAM81A, FAM86C2P, FAM89A, FANCD2, FANCF, FANCM, FAP, FASTK, FAU, FBF1, FBLN7, FBXL18, FBXO16, FBXO17, FBXO2, FBXO27, FBXO28, FBXO3, FBXO34, FBXO4, FBXO46, FBXO47,
FBXW9, FCGRT, FCRLA, FCSK, FDXACB1, FDXR, FECH, FEM1C, FERD3L, FETUB, FEZF1, FEZF2, FGF1, FGF14, FGF14-IT1, FGFBP3, FGGY, FGL2, FHIP1A, FHOD3, FIGNL1, FITM1, FKBP10, FKBP11, FKBP2,
FKBP4, FKBP5, FKTN, FLI1, FLJ13224, FLJ30679, FLOT2, FLT1, FLT3LG, FLYWCH2, FMO4, FMO5, FN3K, FNDC4, FOXA3, FOXD3, FOXE1, FOXF1, FOXJ1, FOXJ3, FOXP2, FOXQ1, FOXRED2, FOXS1, FPGT,
FPGT-TNNI3K, FRAS1, FREM2, FREM3, FRK, FRMD3, FRMD4B, FRMD5, FRMD8, FRMPD1, FRZB, FSAF1, FSD1L, FTCDNL1, FTL, FUCA1, FUZ, FXR1, FXYD5, FYCO1, FYTTD1, FZD3, FZD5, G0S2, GAA,
GABPB2, GABRB2, GADD45G, GADL1, GALM, GALNT11, GALNT12, GALNT6, GAMT, GARIN5A, GATB, GATD3, GBGT1, GBP2, GCC2, GCH1, GCNT1, GCNT3, GCSH, GDAP1, GDF7, GDPD3, GDPD4, GDPD5, GEMIN4,
GEMIN6, GET3, GFER, GFOD2, GGACT, GGH, GGT7, GHDC, GHR, GIGYF2, GINM1, GINS3, GINS4, GJA1, GJA3, GJC2, GJC3, GJD2, GKAP1, GLDC, GLE1, GLO1, GLS2, GLT8D2, GLUL,
GLYATL1, GM2A, GMDS, GMIP, GMNC, GMPPA, GMPPB, GMPR, GNA14, GNAL, GNAZ, GNE, GNMT, GNPDA2, GOLGA1, GOLPH3L, GOLT1A, GORASP2, GPAM, GPAT3, GPATCH11, GPATCH4, GPC5, GPD1L, GPHA2,
GPHN, GPM6A, GPN1, GPN3, GPR135, GPR137, GPR137C, GPR150, GPR152, GPR155, GPR157, GPR158, GPR162, GPR63, GPR68, GPR83, GPRASP3, GPRC5B, GPX3, GPX7, GRAMD1B, GREB1L, GREM2, GRHL3, GRIK1,
GRIP1, GRK3, GRM8, GRTP1, GRWD1, GSDMC, GSDMD, GSE1, GSPT1, GSPT2, GSR, GSTA3, GSTM3, GSTM4, GSTT1, GTF2F1, GTF2H3, GTF2IRD1, GTF3C3, GTF3C6, GTPBP10, GTSE1, GUCD1, GUCY1A2, GUCY2D,
GUSBP5, H1-3, H2AC11, H2AC14, H2AC16, H2AC20, H2AC25, H2AC8, H2BC10, H2BC11, H2BC14, H2BC21, H2BC26, H2BC5, H2BC8, H3C12, H3C3, H3C7, H4C1, H4C13, H4C3, HACD4, HACL1, HADH, HAND1,
HAND2-AS1, HAP1, HAR1B, HARBI1, HARS1, HARS2, HAUS2, HAUS3, HAUS4, HAUS5, HAX1, HBM, HBS1L, HCG11, HCST, HDAC1, HDAC11, HDAC5, HDAC9, HDHD2, HEATR1, HEATR5B, HELB, HEMK1, HEMK2,
HENMT1, HERC4, HERC5, HERPUD1, HES4, HEXD, HEYL, HHIPL1, HIGD2B, HINT1, HINT2, HIRIP3, HJV, HLA-L, HLF, HMBS, HMCES, HMCN1, HMG20B, HMGA1P7, HMGCL, HMGXB3, HMSD, HNRNPA1L2, HNRNPF,
HNRNPL, HNRNPUL1, HOGA1, HOMEZ, HOPX, HOTTIP, HOXA13, HOXB13, HOXB5, HOXB6, HOXD1, HOXD9, HPCAL4, HPDL, HPGD, HPGDS, HPS1, HPSE, HPSE2, HS3ST1, HS6ST1, HSCB, HSD11B1L, HSD11B2, HSD17B11,
HSD17B14, HSD3B7, HSD52, HSF2, HSPA12A, HSPA4, HSPB8, HSPBP1, HTR7, HTRA3, HUWE1, HYAL3, HYI, HYKK, ICA1L, ICAM1, ICAM2, IDE, IDH3A, IDH3B, IDNK, IDUA, IFI27L2, IFI30, IFI44L,
IFI6, IFIH1, IFITM1, IFITM2, IFNAR1, IFNLR1, IFRD1, IFT172, IFT22, IGDCC3, IGF2, IGF2-AS, IGF2R, IGFBP3, IGFBP6, IGHMBP2, IGSF3, IGSF9, IKBKB, IL12A, IL17D, IL31RA, IL7, IL7R, ILDR2,
IMMP2L, INAVA, ING4, INHA, INMT, INMT-MINDY4, INO80E, INPP4B, INPP5F, INPP5J, INSYN2A, INTS15, INTS5, IP6K3, IPO13, IPO5, IQCB1, IQCK, IQGAP2, IRAG1, IRF3, IRF5, IRF9, ISG20L2, ISL2,
ISLR, ISLR2, ISM1, ISM2, ISOC1, ISYNA1, ITGA1, ITGA4, ITGA9, ITGB2, ITGB3, ITGB3BP, ITGB4, ITIH3, ITM2C, ITPR1, ITPRIPL1, IZUMO1, JADE1, JAKMIP1, JAM2, JHY, JKAMP, JMJD7, JMJD7-PLA2G4B,
JPH1, JPT1, KANK1, KAT2A, KAT5, KATNB1, KBTBD7, KCNA1, KCNE3, KCNE4, KCNF1, KCNG1, KCNH1, KCNIP4, KCNJ12, KCNJ3, KCNJ5, KCNJ9, KCNK13, KCNK2, KCNN1, KCNQ3, KCNQ5, KCNS2, KCNS3,
KCNT2, KCNV1, KCTD13, KCTD18, KCTD7, KCTD8, KDELR2, KDM6B, KDR, KHDC1, KIAA0040, KIAA0319, KIAA0513, KIAA1143, KIAA1191, KIAA1328, KIAA1958, KIF14, KIF15, KIF16B, KIF20A, KIF26B, KIF27, KIF3B, KIF6,
KIF7, KLC2, KLF15, KLHDC4, KLHDC9, KLHL13, KLHL23, KLHL24, KLHL27, KLHL30, KLHL33, KLHL4, KLRC2, KLRD1, KLRG2, KMO, KNL1, KPTN, KRABD3, KREMEN1, KREMEN2, KRT16, KRT23, KRTAP1-1, KRTAP4-7,
KRTAP4-9, KRTCAP2, L3HYPDH, L3MBTL1, L3MBTL3, LACTB, LAMA2, LAMA3, LAMA5, LAMB2, LAMP3, LANCL1, LANCL2, LARP4, LCA5, LCE3A, LCMT1, LCMT2, LCN2, LCN8, LDB3, LDHD, LEKR1, LEMD3, LGALS8-AS1,
LGALSL, LGI3, LGMN, LGR4, LGR5, LHX4, LHX6, LIMA1, LIMK2, LIN37, LIN7B, LINC00092, LINC00102, LINC00111, LINC00161, LINC00265, LINC00312, LINC00313, LINC00324, LINC00339, LINC00460, LINC00466, LINC00471, LINC00473, LINC00482,
LINC00486, LINC00518, LINC00574, LINC00612, LINC00619, LINC00652, LINC01558, LINC02716, LINC02870, LINC02897, LINC02901, LINC02908, LIPH, LIPT1, LIPT2, LLGL2, LMNTD1, LMNTD2, LMO1, LMO4, LMOD3, LOC100128398, LOC100128993, LOC100130093, LOC100130451,
LOC100130987, LOC100130992, LOC100131347, LOC100131496, LOC100132356, LOC100132891, LOC100270746, LOC100270804, LOC100272217, LOC100287944, LOC100288181, LOC100288974, LOC100294362, LOC100505478, LOC100505622, LOC100505715, LOC100506023, LOC100506085, LOC100506178, LOC100506469, LOC100506472, LOC100506474, LOC100506713, LOC100506746, LOC100506895,
LOC100507140, LOC100507250, LOC100507346, LOC100507557, LOC100507577, LOC100652768, LOC148709, LOC150776, LOC155060, LOC253573, LOC257396, LOC283299, LOC283731, LOC284798, LOC286189, LOC339529, LOC339803, LOC340357, LOC344967, LOC375196, LOC389705, LOC392232, LOC400548, LOC401463, LOC440028,
LOC440461, LOC442497, LOC63930, LOC645434, LOC646626, LOC646999, LOC648987, LOC728084, LOC728743, LOC728752, LOC728819, LOC729950, LOC730668, LOC90834, LOXL4, LPAR3, LPCAT3, LPIN3, LRFN3, LRIG1, LRPAP1, LRRC1, LRRC14B, LRRC20, LRRC23,
LRRC28, LRRC32, LRRC34, LRRC46, LRRC49, LRRC57, LRRC71, LRRC75B, LRRC8E, LRRIQ1, LRRIQ3, LRRK1, LRRK2, LRTOMT, LSM10, LSM7, LTBP1, LTBP2, LTV1, LVRN, LY6E, LY6E-DT, LY6K, LY6S-AS1, LY75,
LY75-CD302, LYAR, LYN, LYPD5, LYPD6, LYPLA2, LYRM2, LYSMD1, LZTFL1, LZTR1, MACROD1, MACROH2A1, MACROH2A2, MAD1L1, MAD2L1, MAF1, MAFB, MAFF, MAGI1, MAGI2, MAK, MAL, MALSU1, MAN1C1, MAN2A2,
MAN2C1, MANBA, MANBAL, MAP1LC3C, MAP2K4, MAP2K6, MAP3K13, MAP4K2, MAP6, MAP6D1, MAP7, MAP9, MAPDA, MAPK11, MAPK15, MAPK3, MAPKAPK3, MAPT, MARCHF1, MARF1, MARK1, MARK2P9, MASP1, MATK, MATN2,
MATN3, MBLAC1, MBNL2, MBOAT1, MCAM, MCC, MCCC1, MCF2L2, MCIDAS, MCM10, MCM3, MCM5, MCM7, MCMDC2, MCTP1, MDC1, MDFI, MDH1B, MDN1, ME1, MED1, MED11, MED12L, MED23, MED29,
MED30, MED7, MEGF8, MEIS2, MELTF-AS1, MEOX1, MEOX2, MERTK, MESD, MESP1, MESTIT1, METAP1D, METAP2, METTL1, METTL17, METTL21A, METTL26, METTL2A, METTL4, METTL8, MFAP2, MFAP5, MFF, MFN2, MFNG,
MFSD2B, MFSD6, MGARP, MGAT4A, MGC2889, MGC72080, MGLL, MGMT, MGP, MIA2, MICAL1, MICOS10, MICOS10-NBL1, MICOS13, MICU2, MID2, MIDEAS, MIEF2, MINAR1, MIR1258, MIR1284, MIR1292, MIR132, MIR133A1, MIR137,
MIR1470, MIR152, MIR17, MIR18A, MIR190A, MIR1912, MIR199A1, MIR19A, MIR19B1, MIR20A, MIR212, MIR23A, MIR26A1, MIR301A, MIR302B, MIR302C, MIR3065, MIR3128, MIR3136, MIR3138, MIR3148, MIR3155A, MIR3160-1, MIR3160-2, MIR3178,
MIR3185, MIR3199-1, MIR32, MIR320A, MIR320C1, MIR338, MIR34B, MIR34C, MIR3621, MIR3650, MIR3651, MIR3664, MIR3665, MIR3714, MIR3926-1, MIR3975, MIR4256, MIR4257, MIR4281, MIR4282, MIR4295, MIR4322, MIR4434, MIR4435-1, MIR4435-2,
MIR4497, MIR4513, MIR4526, MIR4536-1, MIR4633, MIR4634, MIR4645, MIR4652, MIR4658, MIR4676, MIR4680, MIR4707, MIR4715, MIR4757, MIR4781, MIR4783, MIR4792, MIR4799, MIR4804, MIR484, MIR548AD, MIR550B1, MIR589, MIR591, MIR596,
MIR618, MIR628, MIR641, MIR661, MIR92A1, MIR92B, MIR99B, MIRLET7E, MISO1, MLEC, MLF1, MLF2, MMAA, MMAB, MMACHC, MMP10, MMP14, MMP25, MMP28, MMP3, MMP7, MMP9, MMS19, MMUT, MNS1,
MOAP1, MOB4, MOCS2, MOGAT1, MON1B, MORC2, MORF4L1, MORN2, MOV10, MPC1, MPG, MPND, MPP1, MPP2, MPP3, MPST, MPV17, MPV17L2, MPZL3, MREG, MRM2, MROH6, MRPL12, MRPL15, MRPL21,
MRPL27, MRPL28, MRPL30, MRPL38, MRPL39, MRPL4, MRPL46, MRPL55, MRPL58, MRPL9, MRPS11, MRPS12, MRPS15, MRPS18A, MRPS23, MRPS27, MRPS35, MRPS9, MRRF, MRTFB, MSH2, MSRA, MSRB1, MST1, MSTO1,
MSX2, MT1A, MT1DP, MT1F, MT3, MTARC1, MTERF2, MTERF4, MTFR2, MTG2, MTHFD1, MTHFD1L, MTHFR, MTHFSD, MTIF2, MTIF3, MTMR2, MTMR7, MTNR1B, MTRF1, MTUS1, MTX1, MTX3, MUSTN1, MVB12A,
MVK, MYADM, MYB, MYBBP1A, MYBPH, MYCBP, MYCBP2, MYCBPAP, MYCNOS, MYEOV, MYF6, MYG1, MYH11, MYL6B, MYLK-AS1, MYO1D, MYO3B, MYO7A, MYOCD, MYORG, MYRF, MYRIP, N4BP2L1, NAA60, NAA80,
NAAA, NAB1, NADK, NAE1, NAGK, NAGPA, NALCN, NALF1, NANP, NAPRT, NARF, NAT10, NAT9, NAV3, NAXD, NBR2, NCAM2, NCKAP5, NCOA4, NDC80, NDE1, NDNF, NDOR1, NDP, NDUFA11,
NDUFA12, NDUFAF2, NDUFAF3, NDUFAF4, NDUFAF6, NDUFB2, NDUFB4, NDUFB8, NDUFB9, NDUFC2, NDUFC2-KCTD14, NDUFS5, NECAB1, NECAB3, NEFL, NEGR1, NEK11, NEK2, NEK4, NEK5, NELFCD, NENF, NET1, NETO2, NEU1,
NEU3, NEURL2, NEUROG2, NFATC2, NFE2, NFE2L3, NFRKB, NFU1, NGF, NGLY1, NHLRC1, NHSL1, NHSL1-AS1, NICN1, NICOL1, NIPAL1, NIPAL4, NISCH, NIT1, NIT2, NKAIN3, NKAPD1, NKX2-1, NKX2-2, NKX3-1,
NKX3-2, NLGN3, NLRP14, NLRX1, NMB, NMBR, NME6, NMI, NMU, NNT, NOD2, NOL4, NOL4L, NOL9, NONO, NOP2, NOS1AP, NOVA1, NPAS1, NPHP1, NPL, NPM2, NPM3, NPNT, NPPC,
NPTX1, NPY, NPY1R, NPY2R, NQO2, NR2C2AP, NR2E1, NR2F2, NR3C1, NR3C2, NR4A2, NR4A3, NRAS, NRBF2, NRBP2, NRG1, NRGN, NRN1, NSL1, NSUN5, NT5C, NT5C1A, NT5C3B, NT5E, NTF3,
NTNG1, NTNG2, NTRK3, NTSR2, NUB1, NUCB2, NUDT15, NUDT16, OTULINL, PABIR3, PAK6-AS1, PALM2AKAP2, PCOTH, PGCKA1, PHAF1, PHETA1, PLAAT1, PLAAT5, PLPPR1, PLPPR4, PLPPR5, POLR1G, POU2AF3, PRXL2A, PRXL2C,
RAB5IF, RBIS, RETREG1, RIGI, RNF32-DT, RTL6, RUBCNL, SACK1B, SANBR, SAXO6, SGF29, SHISAL2B, SHLD1, SLC33A2, SLC49A4, SLC61A1, SLC67A2, SLEAR, SLF2, SLIRP-OT1, SPMIP4, SPOUT1, STYXL2, TASOR2, TCIM,
TEDC1, TEDC2, TENT5C, TIMCC, TLCD3A, TMEM121B, TMEM131L, TMEM266, TMEM94, TMT1A, TOP6BL, TRMO, VPS35L, VPS50, WDCP, WHRN, YJU2, ZNF473CR, ZNF875
